Organism: Homo sapiens
Source: Enrichr library PFOCR Pathways 2023
Set type: genes read from a pathway figure of a published paper
Resource: https://pfocr.wikipathways.org/

Genes (12):
- ATG3 (autophagy related 3)
- ATF4 (activating transcription factor 4)
- ATG5 (autophagy related 5)
- ATG10 (autophagy related 10)
- SQSTM1 (sequestosome 1)
- ATG12 (autophagy related 12)
- MAP1LC3B (microtubule associated protein 1 light chain 3 beta)
- GABARAPL2 (GABA type A receptor associated protein like 2)
- NBR1 (NBR1 autophagy cargo receptor)
- ATG7 (autophagy related 7)
- GABARAP (GABA type A receptor-associated protein)
- BECN1 (beclin 1)

Gene list: PMC3763548 F8
Study: PMC3763548
